Organism: Homo sapiens
Source: GenCC gene-disease validity submissions

Genes (1):
- CHMP2B (charged multivesicular body protein 2B): moderate (autosomal dominant, Ambry Genetics)

Disease: amyotrophic lateral sclerosis type 17
Identifier: MONDO:0013861
